Ailurus fulgens: curated Gene Ontology annotations
Source: UniProt-GOA
Evidence codes: ISS sequence or structural similarity

G protein-coupled receptor signaling pathway (biological process, GO:0007186)
- CGA (Glycoprotein hormones alpha chain): involved in, ISS

insulin-like growth factor receptor signaling pathway (biological process, GO:0048009)
- IGF1 (Insulin-like growth factor 1): involved in, ISS

mitochondrial electron transport, NADH to ubiquinone (biological process, GO:0006120)
- MT-ND2 (NADH-ubiquinone oxidoreductase chain 2): involved in, ISS
- MT-ND3 (NADH-ubiquinone oxidoreductase chain 3): involved in, ISS

mitochondrial respiratory chain complex I assembly (biological process, GO:0032981)
- MT-ND2: involved in, ISS

negative regulation of apoptotic process (biological process, GO:0043066)
- IGF1: involved in, ISS

negative regulation of release of cytochrome c from mitochondria (biological process, GO:0090201)
- IGF1: involved in, ISS

negative regulation of smooth muscle cell apoptotic process (biological process, GO:0034392)
- IGF1: involved in, ISS

positive regulation of D-glucose import across plasma membrane (biological process, GO:0046326)
- IGF1: involved in, ISS

positive regulation of MAPK cascade (biological process, GO:0043410)
- IGF1: involved in, ISS

positive regulation of cell population proliferation (biological process, GO:0008284)
- IGF1: involved in, ISS

positive regulation of glycogen biosynthetic process (biological process, GO:0045725)
- IGF1: involved in, ISS

positive regulation of steroid biosynthetic process (biological process, GO:0010893)
- CGA: involved in, ISS

regulation of signaling receptor activity (biological process, GO:0010469)
- CGA: involved in, ISS

alphav-beta3 integrin-IGF-1-IGF1R complex (cellular component, GO:0035867)
- IGF1: part of, ISS

exocytic vesicle (cellular component, GO:0070382)
- IGF1: located in, ISS

extracellular region (cellular component, GO:0005576)
- APOC1 (Apolipoprotein C-I): located in, ISS
- IGF1: located in, ISS
- BDNF (Neurotrophic factor BDNF precursor form): located in, ISS
- CGA: located in, ISS

follicle-stimulating hormone complex (cellular component, GO:0016914)
- CGA: part of, ISS

mitochondrial inner membrane (cellular component, GO:0005743)
- MT-ND4L (NADH-ubiquinone oxidoreductase chain 4L): located in, ISS
- MT-ND2: located in, ISS
- MT-CO2 (Cytochrome c oxidase subunit 2): located in, ISS
- MT-ND3: located in, ISS

proton-transporting ATP synthase complex (cellular component, GO:0045259)
- MT-ATP8 (ATP synthase F(0) complex subunit 8): part of, ISS

respiratory chain complex I (cellular component, GO:0045271)
- MT-ND4L: part of, ISS

respiratory chain complex IV (cellular component, GO:0045277)
- MT-CO2: part of, ISS

NADH dehydrogenase (ubiquinone) activity (molecular function, GO:0008137)
- MT-ND4L: enables, ISS
- MT-ND2: enables, ISS
- MT-ND3: enables, ISS

cytochrome-c oxidase activity (molecular function, GO:0004129)
- MT-CO2: enables, ISS; contributes to, ISS

follicle-stimulating hormone activity (molecular function, GO:0016913)
- CGA: enables, ISS

insulin-like growth factor receptor binding (molecular function, GO:0005159)
- IGF1: enables, ISS
